patterned macular dystrophy 3
Homo sapiens, GenCC gene-disease validity submissions

Identifier: MONDO:0014920

Genes (1):
- MAPKAPK3 (MAPK activated protein kinase 3): limited (unknown, Labcorp Genetics (formerly Invitae)) PMID:26744326 PMID:27474146; supportive (autosomal dominant, Orphanet) PMID:26744326; strong (autosomal dominant, G2P) PMID:26744326 PMID:27474146
